regulation of terminal button organization (GO:2000331)
Drosophila melanogaster, FlyEnrichr library GO Biological Process GeneRIF Predicted zscore

Set type: genes predicted for the term from their co-expression with genes already linked to it

Genes (88):
Ack, Miro, CadN, Sik2, rut, Nf1, rdgB, cmb, brp, orb2, sws, exu, yuri, bchs, Klp59D, Wee1, Pcyt2, Rhau, Mst77F, app, Duba, gish, mib2, Ubi-p63E, Dap160,
Ube3a, Lar, mil, tau, Kank, hmw, vis, Pen, CG14740, wash, tio, Cdlc2, CYLD, Hs3st-A, Tob, Sirt2, lqf, loqs, Erk7, knon, HtrA2, Ucp4C, RhoGEF3, shi, toc,
Root, capu, ana1, Lkb1, Nep4, Prosalpha6T, twin, Pi4KIIalpha, Klp59C, lobo, Vps8, Nrx-1, Clk, Acam, CSN1a, Usp47, CG10298, betaTub85D, bb8, ATP7, fab1, ProtB, Msp300, Ace, CLIP-190,
MCPH1, Hsp60C, Prosalpha4T1, cnn, ths, CG33791, Cow, kat-60L1, Cul3, Pkd2, unc-104, jar, chb
